Organism: Homo sapiens
Source: Harmonizome dataset GeneRIF Biological Term Annotations
Set type: biological term
Association: gene-biological term associations from literature-supported statements describing functions of genes
Measurement: association by literature curation

Genes (82):
- RASD2 (RASD family member 2)
- MYCN (MYCN proto-oncogene, bHLH transcription factor)
- AKR1B1 (aldo-keto reductase family 1 member B)
- TP53 (tumor protein p53)
- MDM2 (MDM2 proto-oncogene)
- SSH1 (slingshot protein phosphatase 1)
- UBASH3A (ubiquitin associated and SH3 domain containing A)
- PAQR3 (progestin and adipoQ receptor family member 3)
- TCF12 (transcription factor 12)
- DAXX (death domain associated protein)
- ITGAV (integrin subunit alpha V)
- BAX (BCL2 associated X, apoptosis regulator)
- VEGFA (vascular endothelial growth factor A)
- SF1 (splicing factor 1)
- FGFR3 (fibroblast growth factor receptor 3)
- AKT1S1 (AKT1 substrate 1)
- MSH3 (mutS homolog 3)
- SPRY2 (sprouty RTK signaling antagonist 2)
- GBP1 (guanylate binding protein 1)
- LGALS1 (galectin 1)
- FXN (frataxin)
- CIITA (class II major histocompatibility complex transactivator)
- XRCC6 (X-ray repair cross complementing 6)
- NPM1 (nucleophosmin 1)
- HIPK2 (homeodomain interacting protein kinase 2)
- CXCL8 (C-X-C motif chemokine ligand 8)
- RIGI (RNA sensor RIG-I)
- YBX1 (Y-box binding protein 1)
- CAND1 (cullin associated and neddylation dissociated 1)
- ACTN2 (actinin alpha 2)
- APOBEC3G (apolipoprotein B mRNA editing enzyme catalytic subunit 3G)
- CCNE1 (cyclin E1)
- CASP9 (caspase 9)
- PLIN3 (perilipin 3)
- PLIN2 (perilipin 2)
- DGKD (diacylglycerol kinase delta)
- LIN28B (lin-28 RNA binding posttranscriptional regulator B)
- OPRM1 (opioid receptor mu 1)
- MAPK1 (mitogen-activated protein kinase 1)
- KRT18 (keratin 18)
- BCL2 (BCL2 apoptosis regulator)
- STX1A (syntaxin 1A)
- ESR1 (estrogen receptor 1)
- CDKN1A (cyclin dependent kinase inhibitor 1A)
- ABCC8 (ATP binding cassette subfamily C member 8)
- ITGB3 (integrin subunit beta 3)
- CPAP (centrosome assembly and centriole elongation protein)
- COL6A2 (collagen type VI alpha 2 chain)
- VWF (von Willebrand factor)
- TMSB4X (thymosin beta 4 X-linked)
- CLU (clusterin)
- BCL2L1 (BCL2 like 1)
- GLRX2 (glutaredoxin 2)
- PEA15 (proliferation and apoptosis adaptor protein 15)
- CYP1A2 (cytochrome P450 family 1 subfamily A member 2)
- MMP9 (matrix metallopeptidase 9)
- NDN (necdin, MAGE family member)
- MACROD1 (mono-ADP ribosylhydrolase 1)
- MCL1 (MCL1 apoptosis regulator, BCL2 family member)
- BCAR1 (BCAR1 scaffold protein, Cas family member)
- PEBP1 (phosphatidylethanolamine binding protein 1)
- AKAP12 (A-kinase anchoring protein 12)
- HTT (huntingtin)
- KDR (kinase insert domain receptor)
- TAC1 (tachykinin precursor 1)
- IL15 (interleukin 15)
- ID2 (inhibitor of DNA binding 2)
- MAPK3 (mitogen-activated protein kinase 3)
- ID3 (inhibitor of DNA binding 3)
- DGKE (diacylglycerol kinase epsilon)
- NRP1 (neuropilin 1)
- SNCA (synuclein alpha)
- IFIT1 (interferon induced protein with tetratricopeptide repeats 1)
- CELF3 (CUGBP Elav-like family member 3)
- SCAPER (S-phase cyclin A associated protein in the ER)
- ACTN3 (actinin alpha 3)
- CDKN1B (cyclin dependent kinase inhibitor 1B)
- MIAT (myocardial infarction associated transcript)
- PML (PML nuclear body scaffold)
- PAFAH1B1 (platelet activating factor acetylhydrolase 1b regulatory subunit 1)
- PDE4A (phosphodiesterase 4A)
- KCNJ11 (potassium inwardly rectifying channel subfamily J member 11)

Set: sequestering
Any process in which a cell, substance or cellular entity, such as a protein complex or organelle, is maintained in a location and prevented from moving elsewhere. (Gene Ontology, GO_0051235)
